Organism: Homo sapiens
Source: Enrichr library Rummagene signatures
Set type: gene sets mined from supplementary tables of open-access papers
Resource: https://rummagene.com/

Labelled up (1376):
AADAT, ABCA4, ABCC2, ABCC4, ABI3BP, ABL1, ABLIM3, ABR, ACAN, ACAP1, ACHE, ACKR3, ACTBL2, ACTN1, ADAM12, ADAM19, ADAM23, ADAMTS16, ADAMTS3, ADAMTS6, ADAMTS7, ADAMTS9, ADARB1, ADCY5, ADCY7,
ADGRA2, ADGRG3, ADORA1, ADRA1B, ADRA2A, AEBP1, AFAP1L1, AFAP1L2, AGMO, AKAP12, AKT3, ALAS1, ALCAM, ALDH1A1, ALOX5AP, ALPK2, AMIGO2, AMOT, AMOTL2, AMTN, ANGPTL2, ANGPTL4, ANKLE2, ANKRD1, ANO1,
ANPEP, ANTXR2, ANXA5, ANXA6, AOX1, AP1M1, AP1S2, AP5Z1, APBA2, APBB1, APBB2, APC2, APLP1, ARAP3, ARFGAP1, ARFGAP3, ARHGAP31, ARHGAP40, ARHGDIB, ARHGEF18, ARHGEF25, ARHGEF28, ARHGEF40, ARID3A, ARID5A,
ARMC9, ARMCX1, ARMCX3, ARMH4, ARRB1, ARRDC2, ARSB, ASGR1, ASL, ASPHD1, ASPHD2, ATAD3A, ATAD3B, ATAD3C, ATG16L2, ATOH8, ATOSB, ATP13A2, ATP6V0A4, ATP8A2, ATP8B2, AXL, B3GALT5, B3GLCT, B3GNT9,
B4GALNT1, B4GALT6, BACH2, BAMBI, BATF3, BCAT1, BCL2, BCL2A1, BDNF, BEAN1, BEND6, BEND7, BEST1, BHLHE40, BICC1, BIN1, BMERB1, BMF, BMP1, BMP2, BMP6, BMPER, BOC, BPGM, BRF2,
BRSK1, BTN2A1, BTN2A2, BTN2A3P, C1QTNF1, C1QTNF2, C3AR1, C5AR2, CABLES1, CACNA1C, CACNA1E, CACNA1G, CACNB1, CADM3, CALB2, CALD1, CALHM2, CALHM5, CALR, CALU, CAMK1G, CAMK2N1, CAMK2N2, CAMK4, CAPRIN2,
CARD11, CARMIL2, CATSPER1, CAVIN3, CAVIN4, CBX2, CBX8, CC2D1B, CCBE1, CCDC136, CCDC170, CCDC184, CCDC40, CCDC62, CCDC63, CCDC71L, CCDC74A, CCDC74B, CCDC80, CCDC9B, CCIN, CCND1, CCNE1, CCNE2, CD151,
CD1D, CD200, CD226, CD274, CD59, CD68, CD96, CD99L2, CDA, CDC42EP2, CDC42EP5, CDC6, CDH11, CDH13, CDH2, CDH20, CDH4, CDHR1, CDK14, CDK5R1, CDK6, CDYL2, CEACAM1, CEACAM5, CEACAM6,
CEACAM7, CEP170, CERCAM, CERK, CFAP184, CFAP45, CFAP58, CFL2, CGB1, CGB2, CGB3, CGB5, CGB7, CGB8, CHGB, CHML, CHPF2, CHRNA3, CHRNA9, CHST1, CHST10, CHST11, CHST14, CHST2, CHST7,
CHSY3, CLCF1, CLCN6, CLDN14, CLDN18, CLDN5, CLEC5A, CLIC3, CLMP, CLSPN, CMKLR1, CMTM3, CMTM7, CNGB1, CNPY4, CNRIP1, CNTNAP1, COL12A1, COL13A1, COL15A1, COL1A1, COL22A1, COL27A1, COL4A1, COL4A2,
COL5A1, COL5A2, COL6A1, COL6A3, COL8A1, COLGALT1, COQ10A, CORO1A, CORO2B, CPM, CPNE5, CPNE7, CPPED1, CREB3L1, CREB5, CRELD1, CRIM1, CRLF1, CRMP1, CRP, CRY1, CSF1, CSF1R, CSF2, CSF3,
CSMD3, CSNK1E, CTF1, CTHRC1, CTIF, CTSB, CTSS, CTSZ, CTTNBP2, CTXN1, CUX2, CXCL1, CXCL2, CXCL3, CXCL5, CXCL6, CYGB, CYP24A1, CYP26B1, CYP27A1, CYTH1, DAAM2, DAB1, DAB2, DACT1,
DAP, DAPK3, DAW1, DBN1, DCBLD1, DCBLD2, DCHS1, DCLK1, DCN, DDAH2, DDR2, DEGS1, DENND11, DENND2A, DENND5B, DEPP1, DGKI, DHCR7, DHRS2, DISP2, DIXDC1, DKK1, DKK3, DLC1, DLG4,
DLGAP4, DLL4, DLX1, DMBT1, DNAH10, DNAH17, DNAH5, DNAI1, DNAJB5, DNER, DNM1, DOCK11, DOCK2, DOK1, DPF1, DPYSL2, DPYSL3, DPYSL4, DRAM1, DRAXIN, DRD2, DSCAM, DSEL, DTL, DTX3,
DUSP1, DUSP23, DUSP3, DUSP8, DYSF, DZIP1, DZIP1L, E2F1, EBI3, ECSCR, EDN1, EDNRA, EFEMP2, EHD3, EID2B, ELK3, EMILIN2, EML1, EMP3, ENG, ENKUR, ENO2, ESM1, ETS1, ETV1,
ETV4, ETV5, EVA1A, EVI2A, EXT2, F2R, F2RL1, F2RL3, FABP4, FADS1, FADS2, FADS3, FAM114A1, FAM167A, FAM171A1, FAM171A2, FAM20C, FAM219A, FAM228B, FAM43B, FAM50A, FAP, FARP1, FAT3, FAT4,
FBLIM1, FBLN5, FBLN7, FBN1, FBN2, FBXL2, FBXL7, FBXO10, FBXO17, FCER1G, FCGRT, FCRL6, FCRLA, FERMT2, FEZ1, FGF13, FGF2, FGF5, FGFR1, FHL3, FHOD1, FIBCD1, FICD, FKBP10, FKBP11,
FKBP1A, FKBP1C, FLI1, FLNC, FLRT2, FLT1, FMNL1, FMNL3, FN1, FNDC4, FOLR2, FOLR3, FOXC2, FOXD1, FOXE1, FOXF2, FOXL1, FOXS1, FPR1, FRMD3, FRMD4A, FRMD6, FRS3, FRZB, FSD1,
FSTL1, FSTL3, FTH1, FUT4, FUT8, FXYD5, FYN, FZD2, FZD4, FZD8, G0S2, GAB2, GAB3, GAB4, GABBR2, GABRR2, GADD45B, GAL, GAL3ST3, GALNT14, GALNT15, GALNT16, GAS6, GATA2, GBGT1,
GBP5, GCLM, GCNT1, GDA, GDF11, GDF6, GDPD5, GFPT2, GJC1, GJC2, GLI2, GLIPR1, GLIPR2, GLIS3, GMPPB, GNA12, GNAZ, GNB4, GNG11, GNG4, GNPNAT1, GOLGA7B, GOPC, GORAB, GPA33,
GPAM, GPC4, GPR132, GPR143, GPR156, GPR161, GPR173, GPR176, GPR3, GPR4, GPR68, GPRIN1, GPSM1, GPSM3, GPX3, GPX8, GRAMD1B, GRB10, GREB1L, GREM1, GRIA3, GRIK2, GRK5, GRM4, GSDMA,
GSTO1, GUCA1B, HABP4, HACD1, HAPLN3, HAS2, HDAC9, HDGFL3, HECTD2, HECW1, HECW2, HEPHL1, HERC3, HERPUD1, HEY1, HEYL, HHIP, HHIPL1, HIC1, HMCN1, HMGA2, HMGB3, HMGCS1, HMOX1, HOXA11,
HOXB2, HOXB3, HOXB4, HOXB6, HOXB8, HOXB9, HOXC11, HOXC5, HOXC6, HOXC8, HOXC9, HPCAL4, HRH1, HS3ST2, HS3ST3A1, HS3ST3B1, HSD11B1, HSD17B2, HSF2BP, HSP90B1, HSP90B2P, HSPA13, HSPA5, HTR1D, HTRA1,
HYOU1, ICAM1, ID1, ID3, IFFO1, IFNA1, IFNA10, IFNA13, IFNA14, IFNA16, IFNA17, IFNA2, IFNA21, IFNA4, IFNA5, IFNA6, IFNA7, IFNA8, IFNE, IGF2, IGF2BP1, IGFBP3, IGFBP4, IGFBP7, IGFL2,
IGFL3, IGFL4, IKBIP, IKBKE, IL11, IL13RA1, IL18R1, IL18RAP, IL1A, IL1B, IL1R1, IL1R2, IL24, IL27RA, IL33R, IL6, IL7R, ILK, INHBA, INPP4B, INSC, INSIG1, INSRR, INSYN2B, IQCC,
ITGA1, ITGA11, ITGA5, ITGAV, ITGB1, ITGB2, ITGB3, ITGB5, ITPKA, IVNS1ABP, JCAD, JHY, JPH2, JUN, KANK2, KANK4, KBTBD11, KCNA7, KCNE4, KCNG1, KCNJ12, KCNJ15, KCNJ18, KCNJ6, KCNMB4,
KCNQ3, KCTD11, KCTD16, KCTD17, KCTD7, KDELR2, KDELR3, KHDRBS3, KIAA1549L, KIAA1755, KIF21B, KIF26B, KIF3C, KIF7, KIFC3, KLF12, KLF17, KLHDC8A, KLHL17, KLHL25, KRT33A, KRT7, KRT81, KRT86, L3MBTL3,
LAMA1, LAMA3, LAMB3, LAMC2, LAPTM5, LARP6, LATS2, LBH, LCE3A, LCE3B, LCE3C, LCE3D, LCE3E, LCP1, LCP2, LDB2, LDLRAD4, LEF1, LGR6, LHB, LHFPL2, LHFPL6, LHX6, LIF, LIMD2,
LIMS2, LIPT2, LMBR1L, LMCD1, LOXL2, LOXL3, LOXL4, LPAR1, LPCAT1, LPIN2, LPXN, LRP12, LRP3, LRP8, LRRC66, LRRC8C, LSS, LTB, LTBP1, LTBP2, LURAP1L, LVRN, LY6K, LYL1, LYPD6,
LZTS3, MAF, MAFF, MAGED1, MAGED2, MAGEH1, MAMDC2, MAML2, MAN1A1, MANF, MAP1B, MAP1LC3A, MAP1S, MAP2K1, MAP6, MAPK12, MAPK4, MAPK8IP3, MARCHF4, MARCKSL1, MATN3, MB21D2, MCAM, MCF2, MCOLN1,
MCRIP1, MDK, MEDAG, MEI1, MEIS3, MEIS3P1, MEIS3P2, MESP1, MEX3B, MFAP2, MFAP3L, MFAP5, MFGE8, MGAM, MGAT5B, MGLL, MICA, MICAL1, MICAL2, MICB, MINAR1, MLLT11, MLPH, MMD, MME,
MMP11, MMP14, MMP17, MMP19, MMP2, MMP9, MOXD1, MPDZ, MPP3, MPP4, MPRIP, MRAS, MRGPRX2, MRGPRX3, MSANTD3, MSC, MSMO1, MSN, MSRB3, MT1X, MT2A, MTHFD1L, MTUS2, MVB12B, MVD,
MYDGF, MYL2, MYL7, MYL9, MYO7B, MYOM3, MYRF, NACAD, NAGS, NAMPT, NAT1, NAT14, NAT2, NATD1, NAV1, NAV3, NCAM1, NCF2, NCK2, NDRG4, NDST2, NECTIN3, NEDD4, NEDD9, NEGR1,
NEK6, NES, NEXN, NFATC1, NFATC2, NFATC4, NFE2L3, NFKBIA, NFKBIE, NFKBIZ, NGF, NINL, NKD1, NKX3-1, NLRP1, NLRP3, NME4, NMNAT2, NNMT, NOG, NOL4L, NOTCH4, NOVA2, NOX4, NPR2,
NPTXR, NR2F1, NRCAM, NREP, NRIP3, NSG1, NT5DC2, NT5E, NTM, NTN1, NTNG2, NTRK1, NUAK2, NUCB2, NUMBL, NXPE3, OAF, OCIAD2, ODAPH, OLFML3, OPN3, ORAI2, OSBP2, OSCAR, P2RX5,
P2RY6, P3H1, P3H3, P3H4, P4HA2, P4HA3, PALM2AKAP2, PAPPA, PAPSS2, PAQR8, PARVB, PCBP4, PCDH12, PCDH9, PCDHB11, PCDHB12, PCDHGA11, PCDHGA5, PCDHGB5, PCDHGB7, PCDHGC3, PCDHGC5, PCED1B, PCNX4, PCOLCE,
PCSK5, PDCD1LG2, PDE2A, PDE4A, PDE4B, PDE6A, PDGFA, PDGFB, PDGFC, PDGFRA, PDGFRB, PDIA5, PDLIM3, PDLIM4, PDLIM7, PDPN, PDZK1, PDZK1P1, PEA15, PEAR1, PERM1, PF4, PF4V1, PFKP, PGBD1,
PGBD2, PGBD5, PGF, PGGHG, PGM2L1, PGM3, PHLDB1, PHOSPHO1, PHTF1, PID1, PIK3CD, PIK3IP1, PINK1, PINLYP, PIWIL4, PKN1, PLA2G4C, PLAUR, PLCB2, PLCB4, PLCXD2, PLEK2, PLEKHN1, PLEKHO1, PLEKHO2,
PLOD2, PLPP4, PLPP5, PLVAP, PLXNA2, PLXNA4, PLXND1, PMEPA1, PMP22, PNMA1, PNP, PODNL1, PODXL, POFUT2, POGLUT2, POLM, POPDC1, POPDC3, PORCN, POSTN, POU2F2, PPFIA4, PPM1M, PPP1R3B, PPP2R2C,
PRCD, PRDM5, PRDM8, PRELID3A, PREX1, PRICKLE2, PRKACB, PRKD1, PRLR, PROSER2, PRR16, PRR5L, PRSS23, PRSS53, PRUNE2, PSG1, PSG3, PSG4, PSG6, PSG7, PSG8, PSG9, PSMC3IP, PSMD2, PTGIR,
PTPN22, PTPRB, PTPRE, PTPRJ, PTPRK, PTPRN, PTPRR, PTTG1IP, PTX3, PVR, PYCR1, QPCT, QRFP, QSOX1, RAB11FIP5, RAB23, RAB31, RAB32, RAB3B, RAB3IL1, RAB44, RAB9B, RABAC1, RAI14, RAMP2,
RAP1GAP2, RAPSN, RASA3, RASD2, RASSF4, RASSF8, RBM24, RBMS3, RBPMS, RCN3, RDH11, RECK, RELT, REM1, RET, RFLNB, RFTN1, RFX2, RGS17, RHOB, RHOBTB1, RHOH, RHOU, RIPOR1, RNF122,
RNF24, ROBO3, ROBO4, ROR1, ROS1, RPGR, RPS6KA2, RRAS, RTEL1, RTN1, RTN2, RTTN, RUNX2, RUNX3, RUSC2, RWDD2A, S1PR2, S1PR3, S1PR5, SACK1A, SACS, SAMD11, SAMD14, SAMD4A, SAMSN1,
SARDH, SCARF2, SCG5, SCN1B, SCRN1, SDC2, SDC3, SDF2L1, SDK1, SDK2, SEC23A, SEC24D, SEC61A2, SEC61G, SELENOM, SEMA4C, SEMA6B, SEMA7A, SERPINA1, SERPINE1, SERPINE2, SETBP1, SGCB, SH2D2A, SH2D4B,
SH3BP5, SH3BP5L, SH3KBP1, SH3RF3, SHISA4, SHISA9, SHISAL1, SHOX2, SHROOM1, SHROOM2, SHROOM4, SIK1, SIPA1L1, SIRPA, SIX3, SKIL, SLAMF8, SLAMF9, SLC13A3, SLC13A4, SLC16A2, SLC19A2, SLC22A17, SLC22A4, SLC25A34,
SLC25A37, SLC26A2, SLC27A6, SLC29A1, SLC2A10, SLC2A14, SLC2A3, SLC2A6, SLC35E4, SLC38A4, SLC38A7, SLC39A10, SLC39A13, SLC39A8, SLC43A1, SLC45A3, SLC46A3, SLC4A3, SLC4A8, SLC7A2, SLC8A1, SLC9A5, SLIT3, SMAD6, SMAD7,
SMARCA1, SMCO4, SMIM29, SMIM3, SMTN, SMURF2, SNAI1, SNAPC1, SNCAIP, SNED1, SNTA1, SOCS2, SOCS3, SOX30, SOX4, SP5, SPACA6, SPAG4, SPARC, SPATC1L, SPDL1, SPEG, SPHK1, SPINDOC, SPOCD1,
SPOCK1, SPON1, SPP1, SPRED3, SPRY4, SPSB1, SPSB4, SRGN, SRPX, SRPX2, SSC5D, SSR3, ST3GAL1, ST3GAL2, ST3GAL4, ST3GAL6, ST6GALNAC6, STARD13, STARD4, STARD8, STC2, STEAP1, STEAP1B, STEAP2, STK10,
STON1, STON1-GTF2A1L, STRIP2, STX1A, STX1B, STX2, STXBP1, SULF1, SULT1B1, SUN3, SURF4, SUSD5, SV2A, SYDE1, SYNPO, SYT1, SYT11, SYTL4, TACC1, TAGLN, TANC2, TARS3, TBC1D1, TBC1D16, TBKBP1,
TBX19, TBX3, TCEAL3, TCEAL5, TCF19, TCF7, TCF7L1, TENM2, TENM4, TFPI, TFPI2, TGFB1, TGFB1I1, TGFB2, TGFBI, TGFBR1, TGFBR3L, TGM2, THBS1, THY1, TIE1, TIMP2, TIMP4, TIPE3, TLCD2,
TLCD5, TLL1, TLR2, TLR4, TLR9, TMEM121, TMEM132A, TMEM132B, TMEM156, TMEM176B, TMEM200B, TMEM204, TMEM214, TMEM263, TMEM44, TMEM59L, TMEM61, TMEM82, TMEM86A, TMEM92, TMEM98, TMSB4X, TNC, TNF, TNFAIP2,
TNFAIP3, TNFAIP6, TNFRSF10A, TNFRSF10B, TNFRSF10C, TNFRSF10D, TNFRSF12A, TNFSF12, TNFSF12-TNFSF13, TNIP1, TNIP3, TOM1, TOX, TOX2, TPM1, TPM2, TPST1, TPTEP2-CSNK1E, TRAF5, TREM1, TRIM3, TRIM36, TRIML2, TRIO, TRIP10,
TRPA1, TRPC1, TRPM2, TRPM3, TSHZ1, TSPAN12, TSPAN18, TSPAN2, TSPAN4, TSPAN5, TSPYL4, TTLL11, TTYH3, TUBA1A, TUBB3, TUBB6, TWIST2, TXNDC15, TYMS, TYRO3, UAP1, UAP1L1, UBASH3B, ULBP1, ULBP2,
ULBP3, UNC13A, UNC13D, USB1, USPL1, VAMP1, VASH2, VCAN, VEGFC, VEPH1, VGLL3, VIM, VLDLR, VNN1, VPS18, VSTM2L, WIPF1, WIPI1, WNT3, WNT5A, WNT5B, WTIP, XBP1, XDH, XXYLT1,
XYLT1, YIF1A, YIPF5, YKT6, ZC3H12A, ZCCHC12, ZCCHC18, ZCCHC24, ZEB1, ZEB2, ZFTA, ZNF124, ZNF136, ZNF22, ZNF319, ZNF354B, ZNF365, ZNF469, ZNF670, ZNF697, ZNF775, ZNF821, ZNF853, ZSCAN2, ZSCAN26,
ZSWIM3

Gene set: PMC4506436-12864 2015 1707 MOESM2 ESM.xlsx-CPvCM pv00001Bon FC2x UP ONLY-Gene Names
Study: PMC4506436
